# adenylate cyclase-inhibiting adrenergic receptor signaling pathway (GO:0071881)

Organism: Homo sapiens
Source: miEAA, GO Annotations indirect mature

microRNAs (1):
- hsa-miR-26b-5p
